Organism: Homo sapiens
Source: Harmonizome dataset Phosphosite Textmining Biological Term Annotations
Set type: biological term
Association: protein-biological term associations by occurrence of biological term in abstracts of publications describing phosphosite on protein
Measurement: association by text-mining

Genes (66):
ACACA, AKT1, ARAF, ARFGEF1, ASGR2, ATP7B, BAX, CANX, CDKN1B, CEBPB, CHUK, CREB1, CRTC2, CYP3A4, EIF2AK2, EIF2S1, ESR1, FOXO1, GAB1, GSK3A, GSK3B, H3C1, HNF4A, HNRNPA3, IGFBP1,
IL6ST, IRS1, JUND, LRATD1, MAP2K4, MAP3K11, MAPK1, MAPK3, MAPK8, MDM2, MTOR, MYL12B, NFE2L2, NR1H4, NR1I2, NR1I3, PDGFRB, PDHA1, PLCG1, POLR2A, PPARA, PPP1R12A, PRKAA1, PRKAA2, PRKCB,
PRKCD, PTK2, PTPN1, RPS6KB1, RXRA, SF3B1, SRC, SREBF1, SREBF2, STAT1, STAT3, STK11, TFPI, TP53, TXN, UBE2I

Gene set: hepg2
